D-aspartate transport (GO:0070777)
Mus musculus, miEAA, GO Annotations indirect mature

microRNAs (4):
- mmu-miR-340-5p
- mmu-miR-9-5p
- mmu-miR-26a-5p
- mmu-miR-149-5p
